TCF24 (transcription factor 24)
Homo sapiens, ChEA3 tissue library, endocrine glands

Content: genes co-expressed with the factor in samples of this tissue

Co-expressed genes (300):
RPL12P24 TEX10 POU5F1P4 NPM1P26 RP11-392O18.2 MXD1 AP5Z1 ZFYVE26 RP11-456P18.2 MAP3K19 RP11-18B3.3 RLF AC007279.2 AC006355.3 ARL5B RB1CC1 LATS2 HMGB1P7 RP11-45M22.4 GEM ADNP2 UAP1L1 SNX8 ATP6V0D1 RP11-205A8.3
PLD6 AP004290.1 SNAPC1 ZNF207 HMGB1P14 OGFOD1P1 NEMP1 ATG14 RP11-393I2.2 PEA15 TRPM7 POU2F1 RASAL2 AC004945.1 PRDX3P3 DLX2 FREY1 HRH1 HEXB ATP6V1C1 RP11-767N6.2 SRP72P2 ELL NOC3L TAF2
CHRM4 LZTFL1 DDX6 OSTM1 KYAT1 ARL8B RP11-737O24.3 WDR26 TATDN1P1 ZNF322P1 NEU1 RNF185 SAMD8 CCNT2 RP11-397P13.6 ATP6V1B2 MICU1 PPP1R15A RP11-101O6.2 RP11-417N10.3 PPRC1 RPL7AP65 SLC3A2 ZNF654 TSC1
OVGP1 UBR4 SLC23A1 CREBRF GAS2L3 TRHR TET3 POU4F3 RPL21P121 RP1-186E20.1 FERP1 MARK2P8 ZNF292 ZNF317 GLMP OR2L13 KPNA4 LY96 ELK1 TNKS2 RP11-575G13.2 NUP58 PSMA2P1 RC3H2 PUM1
CKS1BP3 CCNT1 UBR5 ZNF35 ZFYVE1 IMMP1LP3 RP11-224O19.4 M6PR ZBTB40 CLK3P2 KDM5B CBX5P1 PIP5K1A APOBEC4 DIAPH3 LHX4 AC006539.3 UBXN7 RNF114 MYSM1 REC114 LCORL QSOX2 FBXO28 CHM
RP11-544O24.2 SIRT1 IQCJ WDR49 CBARP RBM15 TMBIM6 MTND4P32 ALKBH1 SEC61A2 KHDC4 RP3-521E19.3 HNRNPC RP3-522J7.5 AC007919.18 FAM53C CTNS RP11-123N4.4 RPL23AP30 FLCN ADAM20 KLHL24 ABL2 ASH1L TMEM38B
MTND4P15 TMPRSS15 SACK1G CTD-2540L5.9 RP11-201O14.1 LGALS8 RP11-365D23.2 BLZF1 GBA1 ZNF300 MARK2P17 FOXN2 MTATP6P19 RBM27 TAF5 AFF4 ZNF670 MTND5P26 C8orf88 GLA TUFT1 MTCYBP32 DIP2B MIPEPP1 ATP8A2P2
RP11-18B3.2 ZBED6 ADAM11 CTD-2410N18.5 LAMP1 RP11-14I17.1 DMRTA1 ZSCAN20 SRFBP1 POU1F1 SEPTIN14P12 AC092641.2 WASHC5 ATP6V0E1 RP11-635N19.2 NUFIP2 GAD2 SLC43A1 RP1-232L22__A.1 RP11-157K17.5 DOHH ZNF79 SLC25A44 ZNF441 PLEKHF2
KLRC3 UTP20 ZC3H11A CCDC17 NUTM2E WASHC2C AC005776.1 RP11-463D19.2 ATP13A3 RP11-536L3.4 CBX3P5 PI4K2A KRASP1 PPM1D SLC7A5P1 CLTC RBM48P1 RP11-361M10.3 RP11-345I18.4 SLC12A6 CTSA ZNF878 AMDHD2 MEX3C HECTD2
MTCO3P19 TAS2R10 BTF3P6 CCDC83 CTBP2P8 SPATA25 KIDINS220 PNRC2P1 AP004289.1 NFKBIB VPS41 RBM24 HNRNPK CD164 AGFG1 OCLM CBL CELF1 UBE2W SLC25A6P5 DCDC2C ST13P21 FNIP1 RIMOC1 TAF9
GHC-602D8.2 GCNT7 RBM19 GTF2H1 RP11-430G17.1 SBNO1 RP11-529H22.1 ADAM21 DVL2 CLDN24 ATP6V1H PRPS1P2 ETNK1 VAPA AMOTL2 GATAD2B CD160 KDM5C SLC7A5P2 RP11-640N20.6 OR2L2 LRRC8E EIF5A2 LINS1 CTD-2269E23.2
ZBTB34 SIGLEC18P AOC2 EPG5 ARF4 LINGO3 WASHC2A CREB5 GPATCH3 NPTN RP11-248C1.4 PDC LIN54 ZNF281 C5orf34 RP11-46A10.8 SAMD11P1 FUBP1 UHMK1 RP4-814D15.1 MTCO2P19 MAFG EAF1 LSMEM1 CDC42P5
